# familial hypercholanemia 2

Organism: Homo sapiens
Source: Rat Genome Database disease ontology annotations
Evidence codes: IAGP association of genotype and phenotype

A steroid inherited metabolic disorder characterized by persistently increased plasma levels of conjugated bile salts apparent from infancy that has material basis in homozygous or compound heterozygous mutation in the SLC10A1 gene on chromosome 14q24.

Genes annotated directly (1):
- SLC10A1 (solute carrier family 10 member 1): IAGP from ClinVar; IAGP from OMIM; IAGP from ClinVar PMID:24867799; 1 more

Identifier: DOID:0061182
Synonyms: FHCA2; NTCP deficiency; SLC10A1-RELATED CONDITION
Parent terms: is a autosomal recessive disease; is a Familial Hypercholanemia
